nervous system process
Xenopus laevis, Gene Ontology annotations

An organ system process carried out by any of the organs or tissues of the neurological system.

Identifier: GO:0050877
Synonyms: neurological system process; neurophysiological process
Parent terms: is a system process
Child terms with annotated genes: sensory perception (71); transmission of nerve impulse (1); cognition (6); neuromuscular process (4); cerebrospinal fluid circulation (1)
Aspect: biological process
Evidence codes: IEA electronic annotation

Genes annotated directly (2):
- pax6.L (paired box 6 L homeolog): acts upstream of or within, IEA
- pax6.S (paired box 6 S homeolog): acts upstream of or within, IEA

Further genes annotated to more specific terms (80):
- opn1lw.L (opsin 1 (cone pigments), long-wave-sensitive L homeolog)
- opn7b.L (opsin 7, beta L homeolog)
- pde6d.S (phosphodiesterase 6D S homeolog)
- cdc14a.S (cell division cycle 14A S homeolog)
- opn1sw2.S (opsin 1, short wave sensitive gene 2 S homeolog)
- grk1.S (G protein-coupled receptor kinase 1 S homeolog)
- otos.L (otospiralin L homeolog)
- prph2.L (peripherin 2 (retinal degeneration, slow) L homeolog)
- opn5.L (opsin 5 L homeolog)
- tmtops.L (multiple tissue opsin L homeolog)
- agtpbp1.L (ATP/GTP binding carboxypeptidase 1 L homeolog)
- cdc14a.L (cell division cycle 14A L homeolog)
- tecta.S (tectorin alpha gene 1 S homeolog)
- prph2l.S (peripherin 2 like S homeolog)
- slc45a4.L (solute carrier family 45 member 4 L homeolog)
- prdm12.L (PR domain containing 12 L homeolog)
- rgr.L (retinal G protein coupled receptor L homeolog)
- opn8.S (opsin 8 S homeolog)
- omp.S (olfactory marker protein S homeolog)
- prph2.S (peripherin 2 (retinal degeneration, slow) S homeolog)
- opn8.L (opsin 8 L homeolog)
- cdc14b.L (cell division cycle 14B L homeolog)
- tmtopnb.L (multiple tissue opsin B L homeolog)
- myo7a.L (myosin 7a L homeolog)
- fzd4.S (frizzled class receptor 4 S homeolog)
- rho.L (rhodopsin L homeolog)
- tmtopnb.S (multiple tissue opsin B S homeolog)
- grxcr1.L (glutaredoxin, cysteine rich 1 L homeolog)
- ppef1.L (protein phosphatase, EF-hand calcium binding domain 1 L homeolog)
- ush1c.S (USH1 protein network component harmonin S homeolog)
- zic2.L (Zic family member 2 L homeolog)
- app.S (amyloid beta precursor protein S homeolog)
- tecta.L (tectorin alpha gene 1 L homeolog)
- rom1.S (retinal outer segment membrane protein 1 S homeolog)
- clrn2.S (clarin 2 S homeolog)
- opnpl.L (pinopsin-like [provisional] L homeolog)
- myo3a.L (myosin IIIA L homeolog)
- pde6h.S (phosphodiesterase 6H S homeolog)
- rom1.L (retinal outer segment membrane protein 1 L homeolog)
- nxnl2.L (nucleoredoxin like 2 L homeolog)
- gng13.L (guanine nucleotide binding protein (G protein), gamma 13 L homeolog)
- clrn2.L (clarin 2 L homeolog)
- rho.2.L (rhodopsin, gene 2 L homeolog)
- slc45a4.S (solute carrier family 45 member 4 S homeolog)
- zic2.S (Zic family member 2 S homeolog)
- clrn1.S (clarin 1 S homeolog)
- cdc14b.S (cell division cycle 14B S homeolog)
- opn7b.S (opsin 7, beta S homeolog)
- rho.S (rhodopsin S homeolog)
- chrm1.S (cholinergic receptor, muscarinic 1 S homeolog)
- gng13.S (guanine nucleotide binding protein (G protein), gamma 13 S homeolog)
- tmtopn2.L (multiple tissue opsin 2 L homeolog)
- otos.S (otospiralin S homeolog)
- tmtopn2.S (multiple tissue opsin 2 S homeolog)
- grxcr1.S (glutaredoxin, cysteine rich 1 S homeolog)
- grm5.S (glutamate receptor, metabotropic 5 S homeolog)
- clrn3.L (clarin 3 L homeolog)
- kcna2.L (potassium channel, voltage gated shaker related subfamily A, member 2 L homeolog)
- grxcr2.L (glutaredoxin, cysteine rich 2 L homeolog)
- gprc6a.L (G protein-coupled receptor class C group 6 member A L homeolog)
- ush1g.L (Usher syndrome 1G (autosomal recessive) L homeolog)
- prdm12.S (PR domain containing 12 S homeolog)
- opnpt.L (parietopsin L homeolog)
- app.L (amyloid beta precursor protein L homeolog)
- pde6h.L (phosphodiesterase 6H L homeolog)
- rgr.S (retinal G protein coupled receptor S homeolog)
- ush1g.S (Usher syndrome 1G (autosomal recessive) S homeolog)
- opn4b.L (melanopsin B L homeolog)
- opn5.S (opsin 5 S homeolog)
- pde6d.L (phosphodiesterase 6D L homeolog)
- clrn1.L (clarin 1 L homeolog)
- foxb1.S (forkhead box B1 S homeolog)
- grk1.L (G protein-coupled receptor kinase 1 L homeolog)
- opn1sw.L (opsin 1 (cone pigments), short-wave-sensitive L homeolog)
- prph2l.L (peripherin 2 like L homeolog)
- dnaaf11.L (dynein axonemal assembly factor 11 L homeolog)
- tmem120a.L (transmembrane protein 120A L homeolog)
- grik2.S (glutamate receptor, ionotropic, kainate 2 S homeolog)
- chrm1.L (cholinergic receptor, muscarinic 1 L homeolog)
- pde6g.S (phosphodiesterase 6G S homeolog)
